# canonical glycolysis (GO:0061621)

Organism: Mus musculus
Source: miEAA, GO Annotations indirect mature

microRNAs (89):
- mmu-miR-3090-3p
- mmu-miR-3967
- mmu-miR-883a-5p
- mmu-miR-466m-5p
- mmu-miR-329-3p
- mmu-miR-494-3p
- mmu-miR-541-5p
- mmu-miR-693-3p
- mmu-miR-125b-5p
- mmu-miR-539-5p
- mmu-miR-669e-5p
- mmu-miR-466o-3p
- mmu-miR-15a-5p
- mmu-miR-3473c
- mmu-miR-9-5p
- mmu-miR-1190
- mmu-miR-669d-5p
- mmu-miR-129-2-3p
- mmu-miR-181a-5p
- mmu-miR-127-3p
- mmu-miR-466m-3p
- mmu-miR-384-5p
- mmu-miR-546
- mmu-miR-122-5p
- mmu-miR-1195
- mmu-miR-344d-3p
- mmu-miR-30d-5p
- mmu-miR-5119
- mmu-miR-431-5p
- mmu-miR-30b-5p
- mmu-miR-362-3p
- mmu-miR-879-5p
- mmu-miR-210-3p
- mmu-miR-24-3p
- mmu-miR-758-3p
- mmu-miR-297b-5p
- mmu-miR-465c-3p
- mmu-miR-665-3p
- mmu-miR-208a-5p
- mmu-miR-804
- mmu-miR-466l-5p
- mmu-miR-5121
- mmu-miR-466i-5p
- mmu-miR-706
- mmu-miR-669m-5p
- mmu-miR-10a-5p
- mmu-miR-301b-3p
- mmu-miR-1192
- mmu-miR-1955-5p
- mmu-miR-466h-5p
- mmu-miR-30a-5p
- mmu-miR-339-5p
- mmu-miR-670-5p
- mmu-miR-3076-5p
- mmu-miR-5107-5p
- mmu-miR-1188-5p
- mmu-miR-26a-5p
- mmu-miR-34b-5p
- mmu-miR-384-3p
- mmu-miR-297c-5p
- mmu-miR-410-3p
- mmu-miR-10b-5p
- mmu-miR-1896
- mmu-miR-1962
- mmu-miR-466j
- mmu-miR-465b-3p
- mmu-miR-3089-5p
- mmu-miR-351-5p
- mmu-miR-466l-3p
- mmu-miR-466d-5p
- mmu-miR-465a-3p
- mmu-miR-582-3p
- mmu-miR-717
- mmu-miR-495-3p
- mmu-miR-125a-5p
- mmu-miR-485-5p
- mmu-miR-466q
- mmu-miR-3071-5p
- mmu-miR-30c-5p
- mmu-miR-218-5p
- mmu-miR-297a-5p
- mmu-miR-129-1-3p
- mmu-miR-1b-5p
- mmu-miR-466n-5p
- mmu-miR-344e-3p
- mmu-miR-466k
- mmu-miR-709
- mmu-miR-30e-5p
- mmu-miR-139-5p
